TG(24:1(15Z)/22:4(7Z,10Z,13Z,16Z)/20:5(5Z,8Z,11Z,14Z,17Z))
Homo sapiens, Harmonizome dataset HMDB Metabolites of Enzymes

Link: http://www.hmdb.ca/metabolites/HMDB52265
Set type: metabolite
Association: protein-metabolite associations by manual literature curation
Measurement: association by literature curation

Genes (34):
MTTP, CPT1B, APOA4, CD36, CPT1A, PNLIPRP1, PLB1, LIPE, SLC27A1, CETP, DGAT2, PNLIPRP2, PNPLA4, CPT2, APOE, APOA1, PNLIP, LIPA, LPL, MGLL, CES1, MOGAT3, LIPG, DGAT1, LIPF,
LIPC, APOB, P4HB, MOGAT2, CEL, MOGAT1, PNPLA3, APOA5, APOC3
